skeletal myofibril assembly
Danio rerio, FishEnrichr library Phenotype GeneRIF

Set type: genes linked to the term through PubMed papers that mention both

Genes (10):
tmod4 qkia tpm3 myo18aa ttn.2 obscna smyd1b smyd1a hsp90aa1.1 mybpc2b
